Organism: Homo sapiens
Source: Harmonizome dataset DGIdb Drug Targets 2026
Set type: drug
Association: protein-drug associations by data aggregation and curation
Measurement: association by data aggregation

Genes (1):
TRPC6

Set: SAG
S-antigen; retina and pineal gland (arrestin). Members of arrestin/beta-arrestin protein family are thought to participate in agonist-mediated desensitization of G-protein-coupled receptors and cause specific dampening of cellular responses to stimuli such as hormones, neurotransmitters, or sensory signals. S-arrestin, also known as S-antigen, is a major soluble photoreceptor protein that is involved in desensitization of the photoactivated transduction cascade. It is expressed in the retina and the pineal gland and inhibits coupling of rhodopsin to transducin in vitro. Additionally, S-arrestin is highly antigenic, and is capable of inducing experimental autoimmune uveoretinitis. Mutations in this gene have been associated with Oguchi disease, a rare autosomal recessive form of night blindness. [provided by RefSeq, Jul 2008] (NCBI Entrez Gene Database, 6295)
Link: https://dgidb.org/results?searchType=drug&searchTerms=SAG
